# PL4

Organism: Homo sapiens
Source: Harmonizome dataset COSMIC Cell Line Gene CNV Profiles
Set type: cell line
Association: gene-cell line associations by copy number variation of gene across cell lines
Measurement: copy number variation by microarray

cell line derived from -666 (Catalogue of Somatic Mutations In Cancer)

High copy number (349):
NOP2, NCAPD2, SCARNA11, SCARNA10, TNFRSF1A, CD27, CD27-AS1, PLEKHG6, IFFO1, TAPBPL, SCNN1A, MRPL51, LPAR5, VAMP1, GAPDH, CHD4, LTBR, DSTNP2, ENO2, USP5, CDCA3, SPSB2, GNB3, LAG3, COPS7A,
RPL13P5, PTMS, CD9, CD4, P3H3, ACRBP, MLF2, PIANP, GPR162, ING4, LRRC23, ANO2, TPI1, ZNF384, MIR200C, C1RL-AS1, PHB2, C1R, KCNA5, LPCAT3, C1S, MIR141, VWF, C12orf57, PTPN6,
ATN1, EMG1, NTF3, C1RL, SCARNA12, RBP5, OLR1, GSG1, LOC574538, NECAP1, POU5F1P3, KCNA1, KCNA6, LOC283440, KLRC4-KLRK1, KLRA1P, HTR7P1, TMEM52B, C3AR1, MAGOHB, MIR613, FAM234B, IQSEC3, CACNA1C-AS1, LOC100507424,
CLEC7A, ACSM4, FKBP4, KLRK1, CLEC4A, GABARAPL1, KLRC1, PEX5, KLRC3, CLSTN3, CLEC1A, EMP1, KLRC2, KLRC4, FOXM1, STYK1, NRIP2, SLC6A13, SLC6A12, FOXJ2, RHNO1, KLRD1, LINC01559, CLEC9A, ITFG2,
CD163L1, CD163, CLEC12B, PRB1, GPRC5D, GALNT8, PRB4, SLC2A3, TSPAN9, APOBEC1, PRB3, TAS2R7, CLEC6A, NDUFA9, GDF3, TAS2R9, H4C16, WBP11, TAS2R10, TAS2R14, PRR4, TAS2R13, HEBP1, AKAP3, TAS2R8,
CLEC4D, TAS2R50, NANOGNB, YBX3, PRH2, NANOGP1, PRH1, TULP3, LOC100506314, LINC00937, TEAD4, NANOG, CLEC4C, H2AJ, SMCO3, CCDC77, ERP27, ETV6, DYRK4, LRP6, FGF6, MANSC1, RERG, ARHGDIB, GRIN2B,
SLC2A14, C12orf60, MGP, RNU6-19P, FERRY3, PDE6H, RAD51AP1, ART4, LOH12CR2, BORCS5, CACNA1C-IT3, PTPRO, KDM5A, EPS8, STRAP, BCL2L14, FGF23, SKP1P2, WNK1, SLC15A5, CACNA1C-AS4, DERA, LMO3, CCND2, TIGAR,
RAD52, MIR3649, LINC00942, WNT5B, FBXL14, DCP1B, ADIPOR2, LINC00940, CACNA1C, LRTM2, CACNA2D4, DPPA3, DDX12P, LOC642846, PZP, PZP2P, ZNF705A, CD69, A2M-AS1, DDX47, PRB2, FAM90A1, FAM66C, FAM86FP, KLRF2,
A2M, RIMKLB, KLRB1, CLEC1B, A2ML1, KLRF1, APOLD1, KLRG1, CLEC12A, LINC00612, LOC374443, RPL13AP20, CLEC2A, CDKN1B, PHC1, M6PR, GPRC5A, CLEC2D, CLEC2B, CLECL1, TAS2R46, TAS2R31, TAS2R30, CREBL2, TAS2R19,
TAS2R43, MFAP5, GPR19, CLEC4E, MIR614, PRH1-PRR4, TAS2R42, GUCY2C, LOC100129361, PLBD1, TAS2R20, AICDA, TUBA3C, PARP11, PRMT8, LOC100049716, ATF7IP, DUSP16, NINJ2, B4GALNT3, MIR1244-1, MGST1, RERGL, PCAT1, CAPZA3,
PLCZ1, PIK3C2G, MIR3974, SLCO1C1, AEBP2, ALG10, LOC100506393, PDE3A, ERC1, PLEKHA5, SLCO1B3, SLCO1B7, SLCO1B1, FGD4, MIR1208, IAPP, GOLT1B, H3-5, RECQL, RNU6-78P, OR4M1, OR4Q3, RESF1, PYROXD1, SLCO1A2,
OR4K1, OR4K5, PKP2, DENND5B-AS1, OR4K2, GYS2, LDHB, DNM1L, SYT10, AMN1, OR4N2, ETFBKMT, TSPAN11, DDX11, YARS2, DDX11-AS1, DENND5B, BICD1, SINHCAF, FLJ13224, LINC00941, KCNJ8, TMTC1, OVOS2P, SNORA75,
ERGIC2, CAPRIN2, FAR2, OVCH1-AS1, IPO8, OVCH1, ST8SIA1, CCAT1, CMAS, ABCC9, REP15, MRPS35, MANSC4, KLHL42, CCDC91, ETNK1, C2CD5, PTHLH, PPFIBP1, SMCO2, BMAL2, MED21, C12orf71, TM7SF3, FGFR1OP2,
POU5F1B, INTS13, STK38L, BHLHE41, MIR920, RASSF8, RASSF8-AS1, MIR4302, SSPN, ITPR2, LINC00477, SOX5, LINC02909, BCAT1, IRAG2, ETFRF1, DNAI7, KRAS, IGHG1, IGHE, IGHD, ADAM6, FAM30A, LINC00226

Low copy number (25):
MIR1233-2 GOLGA8B CALN1 MIR3914-2 MIR3914-1 ATP6V0A4 KIAA1549 GALNT17 TMEM213 SLC25A24 C18orf54 STARD6 CCDC68 RAB27B DYNAP AUTS2 POLI MIR4529 TCF4 MBD2 SNORA37 DCC LINC01630 MEX3C SMAD4
